Gene set: myelomonocytic leukemia cell
Species: Homo sapiens
Database: Harmonizome dataset TISSUES Text-mining Tissue Protein Expression Evidence Scores
Description: One of the more common types of acute myelogenous leukemia, characterized by both malignant monocytes and myeloblasts; it usually affects middle aged to older adults. (BRENDA Tissue and Enzyme Source Ontology, BTO_0002510)
Set type: tissue
Association: protein-tissue associations from automated text-mining of biomedical literature
Measurement: association by text-mining

Genes (204):
MYB CES1 ITGAM CSF2 CD33 CD34 FGR HDAC11 IL3 LYZ LYSMD1 LILRB2 TNF YEATS4 FUT4 CSF3R IL1B HLA-G CES2 IL6 MNDA MTSS1 S100A9 CSF1R HCK
CEBPE SPI1 SUGCT LILRB1 CD19 PRTN3 IL1RN FLT3 MLLT1 IFNA1 ITGAL CD7 ICAM1 TREM1 RNGTT CDKN1A FCGR1A LILRP1 TFRC IL6R IL1A MPLKIP IL4 MAFB SEBOX
HOXB8 CD38 CPLX2 PLAUR CAP1 ETS1 FCER2 CD5 IRF2 IFNA10 IL2 CD4 LILRA3 CD58 ITGA4 JUN HOXA10 B3GAT1 LGSN CES5A AADAC CLEC5A OAS1 IRF8 CHL1
ERLIN2 CES3 CSDE1 ELANE WDR76 AZU1 PTPN7 CTSG CFP TYROBP CSF1 FCGR2A PTPN11 SRC SCARB2 GATA2 CD44 IDO1 CD22 HLA-B CERS1 CD36 CA2 VIM CLEC2D
CD14 MPEG1 GDF1 LAT2 PREB IRF1 LILRB4 STRBP CR1 DOT1L SCARB1 TOM1 ANXA8 CD9 NCAM1 ANPEP TGFB1 THY1 MYC CDK13 CLEC12A PDCD4 CSF3 PRG1 CD40
IER3 FN1 CD79A FASLG ETS2 CCL2 CR2 RBM15 HLA-C ATP1B1 BMAL2 GFI1 NR0B2 SH3GL1 G0S2 ITGB3 HLA-A C5AR1 MEIS2 F3 C2 GFI1B STAT2 CASP8 MCM4
CBX3 CD74 ACP3 FGFR1 MARCKSL1 SIGLEC7 HLA-E HOXB6 WAS LMNB2 BID CD164 TENT4A ITGAD ITGB2 RP9 CCL3L1 RAG1 SPR FCGR2B MPO IL2RA LMO1 TLR4 IL7
ATP5PF CTSC LTA CXCL10 MMD CIITA NFKBIA CASP3 CCR2 FOS VDR DECR1 PIR MRPS7 DUOXA1 SIRPA ADGRL4 NR1I3 IL7R LSP1 CD47 PTS DNASE1 MEIS1 KSR1
CD86 DYNC1I2 CD2 NLRC4
